# Alzheimer's disease 1

Organism: Xenopus tropicalis
Source: Alliance of Genome Resources disease annotations
Evidence codes: IEA electronic annotation

An Alzheimer's disease that has material basis in mutation heterozygous mutation in the APP gene, which encodes the amyloid precursor protein, on chromosome 21q21.

Associated genes (9):
- aplp1 (amyloid beta precursor like protein 1): implicated via orthology, IEA based on Appl (Dme)
- aplp2 (amyloid beta (A4) precursor-like protein 2): implicated via orthology, IEA based on Appl (Dme)
- app (amyloid beta precursor protein): implicated via orthology, IEA based on APP (Hsa), Appl (Dme)
- bace1 (beta-site APP-cleaving enzyme 1): implicated via orthology, IEA based on BACE1 (Hsa)
- epx (eosinophil peroxidase): implicated via orthology, IEA based on MPO (Hsa)
- klc1 (kinesin light chain 1): implicated via orthology, IEA based on Klc (Dme)
- klc4 (kinesin light chain 4): implicated via orthology, IEA based on Klc (Dme)
- mapt (microtubule associated protein tau): implicated via orthology, IEA based on MAPT (Hsa)
- mpo (myeloperoxidase): implicated via orthology, IEA based on MPO (Hsa)

Identifier: DOID:0080348
Synonyms: AD1; Alzheimer's disease 1, early onset; Alzheimer's Disease Type 1; Alzheimer disease 1; Alzheimer disease type 1; early-onset familial form of Alzheimer disease
Parent terms: is a autosomal dominant disease; is a Alzheimer's disease
